PMC10862883__F5
Homo sapiens, Harmonizome dataset PFOCR Pathway Figure Associations 2024

Acceleration within PREs widely affects the Notch signaling pathway (Pathway Figure Optical Character Recognition, )

Study: PMC10862883
Link: https://pfocr.wikipathways.org/figures/PMC10862883__F5.html
Set type: pathway
Association: protein-pathway associations extracted from figures in published literature
Measurement: association by literature curation

Genes (44):
- DTX3 (deltex E3 ubiquitin ligase 3)
- PTCRA (pre T cell antigen receptor alpha)
- SNW1 (SNW domain containing 1)
- TLE1 (TLE family member 1, transcriptional corepressor)
- NCOR2 (nuclear receptor corepressor 2)
- HES5 (hes family bHLH transcription factor 5)
- DLL1 (delta like canonical Notch ligand 1)
- MAML1 (mastermind like transcriptional coactivator 1)
- NOTCH3 (notch receptor 3)
- HEYL (hes related family bHLH transcription factor with YRPW motif like)
- TLE2 (TLE family member 2, transcriptional corepressor)
- CREBBP (CREB binding lysine acetyltransferase)
- MFNG (MFNG O-fucosylpeptide 3-beta-N-acetylglucosaminyltransferase)
- DVL1 (dishevelled segment polarity protein 1)
- CTBP2 (C-terminal binding protein 2)
- APH1A (aph-1A gamma-secretase subunit)
- MAML2 (mastermind like transcriptional coactivator 2)
- DTX1 (deltex E3 ubiquitin ligase 1)
- LFNG (LFNG O-fucosylpeptide 3-beta-N-acetylglucosaminyltransferase)
- HEY2 (hes related family bHLH transcription factor with YRPW motif 2)
- DVL2 (dishevelled segment polarity protein 2)
- DVL3 (dishevelled segment polarity protein 3)
- NCSTN (nicastrin)
- HDAC1 (histone deacetylase 1)
- DTX2 (deltex E3 ubiquitin ligase 2)
- TLE6 (TLE family member 6, subcortical maternal complex member)
- CIRSR (corepressor of RBPJ and splicing regulator)
- CTBP1 (C-terminal binding protein 1)
- RBPJ (recombination signal binding protein for immunoglobulin kappa J region)
- JAG2 (jagged canonical Notch ligand 2)
- RBPJL (recombination signal binding protein for immunoglobulin kappa J region like)
- KAT2B (lysine acetyltransferase 2B)
- NOTCH4 (notch receptor 4)
- APH1B (aph-1B gamma-secretase subunit)
- ADAM17 (ADAM metallopeptidase domain 17)
- ATXN1 (ataxin 1)
- HEY1 (hes related family bHLH transcription factor with YRPW motif 1)
- NUMB (NUMB endocytic adaptor protein)
- MAML3 (mastermind like transcriptional coactivator 3)
- NOTCH1 (notch receptor 1)
- JAG1 (jagged canonical Notch ligand 1)
- HDAC2 (histone deacetylase 2)
- HES1 (hes family bHLH transcription factor 1)
- EP300 (EP300 lysine acetyltransferase)
